microRNA set: GO0060363 cranial suture morphogenesis
Species: Rattus norvegicus
Database: miEAA, miRWalk GO mature

microRNAs (3):
- rno-miR-29c-3p
- rno-miR-29b-3p
- rno-miR-29a-3p
